Organism: Homo sapiens
Source: Enrichr library PFOCR Pathways 2023
Set type: genes read from a pathway figure of a published paper
Resource: https://pfocr.wikipathways.org/

Genes (10):
- AR (androgen receptor)
- VIT (vitrin)
- KIT (KIT proto-oncogene, receptor tyrosine kinase)
- PTEN (phosphatase and tensin homolog)
- MITF (melanocyte inducing transcription factor)
- MDM2 (MDM2 proto-oncogene)
- NRAS (NRAS proto-oncogene, GTPase)
- BAD (BCL2 associated agonist of cell death)
- CDK4 (cyclin dependent kinase 4)
- BRAF (B-Raf proto-oncogene, serine/threonine kinase)

Gene set: PMC4306671 F3
Study: PMC4306671
